# long-chain fatty acid transport

Organism: Bos taurus
Source: Gene Ontology annotations
Aspect: biological process
Evidence codes: IBA biological aspect of ancestor; IEA electronic annotation; ISS sequence or structural similarity

The directed movement of a long-chain fatty acid into, out of or within a cell, or between cells, by means of some agent such as a transporter or pore. A long-chain fatty acid has an aliphatic tail containing 13 to 22 carbons.

Genes annotated directly (1):
- FABP4 (fatty acid binding protein 4, adipocyte): involved in, IEA; ISS

Genes annotated directly: involved in, IEA (6):
- FABP5 (fatty acid binding protein 5)
- UCP2 (uncoupling protein 2)
- MFSD2A (MFSD2 lysolipid transporter A, lysophospholipid)
- SLC27A1 (solute carrier family 27 member 1)
- CPT2 (carnitine palmitoyltransferase 2)
- APOE (apolipoprotein E)

Genes annotated directly: involved in, IBA (4):
- CPT1B (carnitine palmitoyltransferase 1B)
- FABP3 (fatty acid binding protein 3)
- FABP9 (fatty acid binding protein 9)
- LOC132345588 (fatty acid-binding protein, heart-like)

Further genes annotated to more specific terms (31):
- ABCD1 (ATP binding cassette subfamily D member 1)
- ABCD2 (ATP binding cassette subfamily D member 2)
- ABCD3 (ATP binding cassette subfamily D member 3)
- ABCD4 (ATP binding cassette subfamily D member 4)
- ACE (angiotensin I converting enzyme)
- CASP6 (caspase 6)
- CD36 (CD36 molecule (CD36 blood group))
- DRD2 (dopamine receptor D2)
- DRD3 (dopamine receptor D3)
- DRD4 (dopamine receptor D4)
- LOC112443425 (group IID secretory phospholipase A2-like)
- LOC507201 (phospholipase A2, group IIA (platelets, synovial fluid))
- LOC518526 (CD36 molecule (thrombospondin receptor))
- LOC521383 (phospholipase A2, group IIA (platelets, synovial fluid))
- LOC613966 (group 10 secretory phospholipase A2)
- LOC615045 (phospholipase A2, membrane associated)
- OC90 (otoconin 90)
- PLA2G12B (phospholipase A2 group XIIB)
- PLA2G1B (phospholipase A2 group IB)
- PLA2G2C (phospholipase A2 group IIC)
- PLA2G2D3 (calcium-dependent phospholipase A2 PLA2G2D3)
- PLA2G2D4 (calcium-dependent phospholipase A2 PLA2G2D4)
- PLA2G2E (phospholipase A2 group IIE)
- PLA2G2F (phospholipase A2 group IIF)
- PLA2G3 (phospholipase A2 group III)
- PLA2G5 (phospholipase A2 group V)
- PROCA1 (protein interacting with cyclin A1)
- RPS6KB1 (ribosomal protein S6 kinase B1)
- SLC27A2 (solute carrier family 27 member 2)
- SLC2A1 (solute carrier family 2 member 1)
- SPX (spexin hormone)

Identifier: GO:0015909
Parent terms: is a fatty acid transport
Child terms with annotated genes: carnitine shuttle (1); long-chain fatty acid import into peroxisome (4); long-chain fatty acid import into cell (7); arachidonate transport (21)
